Set: ferritin
Organism: Homo sapiens
Source: Harmonizome dataset GeneRIF Biological Term Annotations
Set type: biological term
Association: gene-biological term associations from literature-supported statements describing functions of genes
Measurement: association by literature curation

Genes (67):
- VEGFA (vascular endothelial growth factor A)
- MAPK8 (mitogen-activated protein kinase 8)
- TMPRSS6 (transmembrane serine protease 6)
- PCBP1 (poly(rC) binding protein 1)
- CRP (C-reactive protein)
- BMP2 (bone morphogenetic protein 2)
- JUN (Jun proto-oncogene, AP-1 transcription factor subunit)
- TFR2 (transferrin receptor 2)
- CARM1 (coactivator associated arginine methyltransferase 1)
- KNG1 (kininogen 1)
- TNF (tumor necrosis factor)
- APOB (apolipoprotein B)
- GPT (glutamic--pyruvic transaminase)
- CHIT1 (chitinase 1)
- IL6 (interleukin 6)
- SOD1 (superoxide dismutase 1)
- TGFB1 (transforming growth factor beta 1)
- PRNP (prion protein (Kanno blood group))
- IL1B (interleukin 1 beta)
- FTH1 (ferritin heavy chain 1)
- HP (haptoglobin)
- AP1M2 (adaptor related protein complex 1 subunit mu 2)
- BGLAP (bone gamma-carboxyglutamate protein)
- APEX1 (apurinic/apyrimidinic endodeoxyribonuclease 1)
- NFYA (nuclear transcription factor Y subunit alpha)
- GGT5 (gamma-glutamyltransferase 5)
- HMOX1 (heme oxygenase 1)
- EPO (erythropoietin)
- BTBD9 (BTB domain containing 9)
- NFE2L2 (NFE2 like bZIP transcription factor 2)
- ATF1 (activating transcription factor 1)
- NAMPT (nicotinamide phosphoribosyltransferase)
- PCBP2 (poly(rC) binding protein 2)
- PRMT1 (protein arginine methyltransferase 1)
- FXN (frataxin)
- TNFSF13B (TNF superfamily member 13b)
- HIPK2 (homeodomain interacting protein kinase 2)
- TFRC (transferrin receptor)
- ADIPOQ (adiponectin, C1Q and collagen domain containing)
- VDR (vitamin D receptor)
- IL10 (interleukin 10)
- CP (ceruloplasmin)
- STAT5B (signal transducer and activator of transcription 5B)
- IFIH1 (interferon induced with helicase C domain 1)
- IGF1 (insulin like growth factor 1)
- IREB2 (iron responsive element binding protein 2)
- NPPB (natriuretic peptide B)
- HAMP (hepcidin antimicrobial peptide)
- HJV (hemojuvelin BMP co-receptor)
- NCOA4 (nuclear receptor coactivator 4)
- ACO1 (aconitase 1)
- PIAS3 (protein inhibitor of activated STAT 3)
- ICAM1 (intercellular adhesion molecule 1)
- HFE (homeostatic iron regulator)
- FTL (ferritin light chain)
- ELANE (elastase, neutrophil expressed)
- SLC40A1 (solute carrier family 40 member 1)
- JUND (JunD proto-oncogene, AP-1 transcription factor subunit)
- VHL (von Hippel-Lindau tumor suppressor)
- CXCL8 (C-X-C motif chemokine ligand 8)
- MDM2 (MDM2 proto-oncogene)
- FGF23 (fibroblast growth factor 23)
- FTMT (ferritin mitochondrial)
- BMP4 (bone morphogenetic protein 4)
- AFP (alpha fetoprotein)
- TP53 (tumor protein p53)
- IGFBP1 (insulin like growth factor binding protein 1)
